Four-helical cytokine-like, core
Homo sapiens, Harmonizome dataset InterPro Predicted Protein Domain Annotations

Link: https://www.ebi.ac.uk/interpro/entry/IPR009079
Set type: protein domain
Association: protein-protein domain associations by sequence similarity to domain signatures
Measurement: association by computational motif search

Genes (52):
CLCF1, CNTF, CSF1, CSF2, CSF3, CSH1, CSHL1, CTF1, EPO, FLT3LG, GH1, GH2, IFNA1, IFNA10, IFNA14, IFNA16, IFNA17, IFNA2, IFNA21, IFNA4, IFNA5, IFNA6, IFNA7, IFNA8, IFNB1,
IFNE, IFNG, IFNK, IFNW1, IL10, IL11, IL12A, IL13, IL15, IL19, IL2, IL20, IL21, IL22, IL23A, IL24, IL26, IL3, IL4, IL5, IL6, KITLG, LEP, LIF, OSM,
PRL, THPO
